Gene list: Mental Disorders
Species: Homo sapiens
Database: Harmonizome dataset CTD Gene-Disease Associations
Link: http://ctdbase.org/detail.go?type=disease&acc=MESH:D001523
Set type: disease
Association: gene-disease associations by manual literature curation
Measurement: association by literature curation

Genes (1937):
LMX1B, MAOA, ABCB1, COMT, XK, DGCR8, NOS1, TRPC6, IFNA2, POMC, DDC, CYP3A4, PRL, SLC22A2, DRD2, CASP3, FOS, CYP2D6, KCNH2, HTR2C, CAT, TNF, BDNF, MAPK1, MAPK3,
BCL2, CYP2C19, DEPP1, NR3C1, EGR1, HTR2A, HMGCS1, IL6, DRD1, BAX, TAGLN, CRH, GAD1, JUN, CYP2C9, SOD1, SLC6A4, NPY, LSS, INHBE, HTR1A, GSTP1, TH, NUPR1, SLC2A3,
SERPINA3, CTNNB1, IFNG, TAC1, NR1I2, CREB1, VEGFA, CYP3A5, IL1B, RELA, WIPI1, GDPD3, DRD3, GABRA1, MAOB, SREBF1, DUSP1, PTGS2, NR0B2, CES2, CYP2B6, PENK, ALDH1A1, CCL2, APP,
ABCG2, NOS2, CYP2E1, FABP1, ASNS, INS, JUNB, HMOX1, GSTA2, IL10, ATP1A1, HMGCR, GRIA2, DDIT3, LDLR, SOD2, DBH, NFE2L2, CYP1A2, UGT2B17, FAS, SCD, TP53, CYP1A1, IL2,
ALB, GFAP, CXCL8, SLC6A2, CCND1, GAD2, AKT1, NFKB1, SERPINI1, NTRK2, CREM, GLUL, PRKCB, ARC, NGF, ABCC1, MSMO1, MAPK8, A2M, ABCC3, FOSB, CDK5, LEP, CASP9, GAP43,
SERPINE1, GOT2, CNR1, XBP1, AP1S1, IGFBP1, RGS2, HSPA1A, RGS4, CA2, POR, HSPA5, HSD11B2, TF, PPARG, CMTM6, ABCC2, GSK3B, GRIN2A, CDKN1A, SLC6A3, GSTM1, FNDC4, SLC6A6, GRIN2B,
FMO1, CASP7, PPP1R15A, EGFR, GRIK2, ABCB11, IL4, SREBF2, TEX261, HPN, ME1, GADD45A, IGFBP3, ACHE, ODC1, LOX, ATP5F1B, KCNN2, HSD11B1, PHYH, LHB, CXCL10, FSHB, SH3GL3, KCNJ6,
NREP, CAMK4, AR, CTSK, HTR1B, GAPDH, CYP11A1, AKR1D1, GAL, ABCC6, NR1I3, GJA1, TIMM10B, GRIA1, DCAF8, GCLC, SLC22A1, BCL2L1, ANGPTL4, GLS2, CCND3, FOSL2, NR4A2, NR4A1, CDKN1B,
PPP1R1B, ADIPOQ, GSR, OPRM1, NR1D1, SIGMAR1, PCTP, RELN, HOMER1, ACP6, EGR2, PECR, PRKCG, SNCA, CDKN2C, S100A9, TNFSF10, IGF1, ALPP, NR3C2, CCL5, CEBPD, ATF4, AGT, GPT,
GRIN1, CYP27A1, S100A8, CKB, PDE4B, MMP9, CTSD, CYP2A6, GCLM, KCNJ3, GNAI3, DUSP6, FN1, ATF3, IL1A, GH1, EFNA1, GABRG2, HPGD, ANXA4, MAP2, NTS, SORBS2, GCKR, ATP6V1B2,
ICAM1, TGFB1, CDKN1C, NGFR, STAR, OAF, GRM5, HTR7, HMGCS2, FKBP5, ALDOC, CTH, GNAI2, VCAM1, GDNF, CYP2C8, ASAH1, ACADL, MAP1A, SOCS2, GFRA2, CRYAB, BMAL1, PDK4, ADORA1,
GSTM2, CALCA, PRKCA, PCK1, VGF, CES1, GSTT1, CAMK2A, GRIA3, NUCLEOLIN, SCNN1A, SLC22A3, PDYN, JUND, CYP17A1, MYADM, ST13, HSPA8, ID2, SC5D, SNTG2, TPI1, CD36, ATP2A2, DBP,
EFNA2, AP3S2, CD14, GSK3A, GK, PER3, VLDLR, PLAT, RGS8, GRIK5, NQO1, STMN1, UCP2, APOE, LPIN1, IGFBP2, AFMID, INHA, LIPG, FADS2, ANXA2, NFKBIA, CLU, SYP, SLC2A5,
FGF2, HSD3B2, AIFM1, PPP3CA, AKR7A3, SLC27A2, NT5E, BHLHE40, ACSL3, SLC1A2, ANXA5, SLC23A2, SHMT1, APOA4, CPPED1, CP, PER1, E2F8, NPTX2, ATF2, PRKACB, BCL2L11, ACAT2, ARG2, CITED2,
DNAJB9, PDLIM7, GNAT1, F2, NRP1, RRM2, TKT, HDC, THRA, ACADM, GPAM, DGAT2, MYL9, ZFP36, GOT1, PSMD8, PPP1R1A, HGD, UGT2A1, ATP1A2, HSPD1, IDI1, RHOB, INHBA, PRKCZ,
GPX3, LPL, PRLR, GSTA1, HSPB1, ALAS1, ACSL5, GNAS, PDIA3, GABRD, ABHD5, GALM, AACS, TAT, HSD17B2, ACBD7, MYC, ADRA2A, SLC22A7, HAL, DNAJC15, CASP8, SGK1, FDFT1, AVP,
PCNA, TTR, THRB, CALB2, SLC41A2, MAP2K1, MANBA, PHKA2, ACO1, PLTP, ADH4, SPP1, BDKRB1, G6PC1, MIF, CCL3, HGF, UBA52, ACBD3, CRY1, PARP1, MXRA7, ULK2, FMO4, GSTZ1,
IL33, SLC25A4, ECH1, DDT, BAG3, IL18, IL5, C3, HSD17B4, UBE2B, KLKB1, EPHX1, NDUFB3, SCARB1, CALR, TGFBR2, GABRB3, SLC13A2, RORC, PARK7, IL12B, PEX13, PRKCE, CDKN2B, SORD,
ECHS1, RTN4, RNASE4, COL6A3, RASD1, XDH, CAMKK2, RBBP8, CLDN2, CYP1B1, SLC11A2, NPVF, UNG, EPO, GPX2, SERPINA6, HSP90AA1, PXMP4, SLC35B1, TFRC, SAA4, MPO, MDH1, KLF9, ACLY,
THRSP, GCK, PTK2, CEBPB, UGT1A1, TRH, CYP3A7, STEAP4, S100A4, PEX19, EGR3, ALCAM, CCNB1, ACAA1, HNF4A, PPARGC1A, HMGB2, ABCC4, TIFA, HSD17B6, OTC, SLC27A3, SLC5A3, CHPT1, TSC22D3,
CCNA1, NES, FAAH, CSAD, HIGD1A, DBN1, GINS1, ACSBG1, MGP, SLC17A7, CEBPA, GPRC5C, CNDP2, LCAT, RBL2, IFRD1, ITGAM, GRB14, FASN, CCNB2, SLC10A1, ADRB2, ACOX1, RGS3, VDAC2,
CHAT, SLC40A1, LOXL4, DIO2, B3GALNT2, EIF2AK3, ABCA1, F10, MMP2, CHRM1, INSIG1, CYP46A1, RETREG1, SCG2, CHAC1, SLC1A3, TGFB2, PGK1, MBP, CPT2, PSEN1, SDC4, CYB5A, RGS9, MAN2B2,
EIF4EBP2, NRG1, HSD3B1, TPD52L1, ACOX2, HTR2B, SLC27A1, ATP8B1, CSRP3, WEE1, LIPC, CASP4, PTGS1, GRM1, CSRP2, ZBTB16, GRK6, NDUFS3, PLCB1, MMP13, DRD4, BACH1, CAMKK1, IYD, BMP4,
NTF3, RXRG, EIF4E, MAP1B, DIPK1C, ESR1, SQLE, TRIB3, PRDX2, ORM2, CCKBR, STBD1, SLC20A2, HES5, CDC14B, TJP3, HEXA, RAI14, HPS1, IGFBP5, ABCG1, SERPINC1, TJP1, MAPT, PDGFA,
BHMT, APOA1, SULT1A1, GDF15, PMVK, PCP4L1, G6PD, GSTT2, KYNU, HOMER3, LDB2, PLP1, COX7B, PEBP1, MAPK14, PKLR, GSTO1, MCM3, HSPA9, SMOX, NPPA, S100B, HTR6, CADPS2, VSNL1,
PGM3, ANGPTL2, MEP1B, MAP2K6, PRKAA1, EBP, GEM, TGM1, GNAI1, INSIG2, AVPR1A, ARG1, HSPH1, AKR1C3, AADAT, CFH, SLC39A14, HTRA1, ATP1B1, FABP3, COL1A1, BLOC1S6, KLF1, ATP6V0B, C4A,
RCOR1, SYT11, PRRC2A, KRT17, SLC25A20, ACO2, KCND2, MYH7, PIM1, ADRA1B, MGLL, NR2F2, TFPI, PRKCD, PSMD4, GGH, RHOA, PFKFB1, LIMA1, ENPP3, PPP2R2A, PHB1, ALDH3A2, NR5A2, TXN2,
AK4, ERP29, AMPD3, SUMF1, RNMT, ADRB1, SLC22A5, ANXA3, CCNG2, RPL6, GPD2, ADCY5, ACY1, SYN1, ATP5F1D, BAAT, RCAN2, TGFB3, RSPRY1, CTU2, NOS3, KLHL24, PLCL1, EBPL, PHF1,
SAMM50, MTDH, SLC6A1, PEX12, PFN2, MAPK6, KLF15, CYCS, EIF4B, GADD45B, REN, CYP24A1, ADIPOR2, CDK4, MAP2K2, NEFH, TXN, RAPGEF4, NDUFV2, PPBP, DLC1, HSD17B11, FHL2, EGLN3, ECI1,
KLF4, ADORA2A, CBLL1, GAR1, AP3M1, SOX13, SND1, ORM1, SELENOP, PLIN2, MT2A, CYP19A1, CDO1, DUT, ASL, PDE6A, HIVEP1, KRT8, ALDOA, NDRG2, ANXA1, HIF1A, PDGFRA, PGM2, NELFE,
EFNA5, BET1L, ITPR1, COL3A1, PCSK6, SLC31A1, MTHFD2, CMBL, NDUFS1, NAMPT, ACTA1, DHCR7, MASP1, TIMP1, CLPX, EZH1, ACIN1, PPP1R15B, TMEM98, FDPS, BID, PHF13, GLS, HSPA1B, CALM2,
NPY1R, EIF2S1, NEDD4, GSTA3, PIR, KPNA2, AOX1, EIF4EBP1, PLLP, SBK1, CPLX1, SUV39H1, PRKAG2, DNAJA2, DLAT, MBL2, CCNL1, IVD, ENPEP, ALPL, CCNA2, F5, CBR1, CRP, RRAS2,
SRGN, USP12, ACAD10, YOD1, LAMTOR3, GCH1, MMP14, ZFAND6, OXT, SARAF, UQCR11, GALT, BTD, AGTRAP, ECI2, AHR, UBC, CFL1, CDKN2A, PSMA5, MRC1, RETSAT, PGRMC1, TXNRD1, CCN2,
GAST, SALL1, TOB2, MACROH2A1, KCNAB1, CEL, UGCG, PDIA4, FOXQ1, GABRB2, SORL1, E2F1, ALAD, TPM1, TMEM68, ADCK5, CYP26C1, FASTKD5, PRELID3B, S100A10, PFKFB3, CTSB, PRKACA, GFRA1, PTPRZ1,
TYK2, BTG2, HERPUD1, GSTM3, LEPR, MLLT3, SLC1A1, PANK1, SLC2A2, PSMB2, ROCK2, SLC4A4, PEX11A, CROT, RAB31, IRF1, TLR4, SELENBP1, UCP1, HSPA6, ACTB, CPT1A, SLC17A6, DLG4, C1S,
PDIA6, CCK, CALD1, CFI, NSDHL, DCAF6, TMEM64, MIR93, ADCK2, VIM, SLC18A2, TMPO, CBS, KIFC1, PLSCR1, SLC7A2, SOX17, SLC20A1, GAS6, KNL1, GALNT10, SDHC, SERPINA10, GRB7, CYP4F2,
FABP4, DKK1, EZR, PTK2B, PDGFRB, HBEGF, SPAG1, GPR107, HTR1D, CKS2, MRPS18B, NPAS2, KCNJ5, LDHB, PSMD11, CBX7, PELO, POLR1B, FARSB, NDUFB2, PTER, PSMA1, NR2F1, SQSTM1, NFIL3,
SAT1, DCLK1, CKAP2, CPS1, COL1A2, PHGDH, CYP7A1, PER2, SLC30A1, IDH1, HADH, BAIAP2L1, PSMA3, ITPKA, PRDM2, RAPH1, NME7, MCCC2, DPP3, CHRNE, TIMM17A, PLA2G4A, TNFAIP3, SNAI2, CDC42,
HADHB, PDIA2, ADORA2B, GTF2H3, TTI1, KANK2, CDC42SE2, AGPAT1, AMDHD2, OGFOD1, CPLANE2, ATG4B, NPRL3, OSBPL7, PDILT, RNF152, RTCA, WBP1L, SYT13, GPR39, TGDS, CASP6, PSAT1, CX3CL1, CPN1,
CLMN, PPIC, F11, GALK1, TIMP3, PKM, RAD51, PPP1R2, NDUFA3, UPB1, COLEC12, NCALD, HIBCH, PC, HPX, SULF2, CYP27B1, RPS6KA3, FABP2, FOXA2, HHEX, PTPRF, APCS, SERPING1, SLC7A5,
SLC5A5, CYP51A1, PSMB9, PSMB4, ABCD3, PPARGC1B, PLD1, SERPINB1, NDUFA5, SARS1, UCK2, CRHBP, CEP350, CUEDC2, PEX1, RARA, EPHX2, THBS1, PSAP, CSNK2A1, GRIN2C, C1QA, ADM, SLK, NUP153,
ATP5MC3, KRT23, CDH1, CLTB, RAB4A, HEBP2, MYOF, ST3GAL6, DECR2, MAP2K4, MVP, TGFA, CXCL1, CYP7B1, KIF20A, CLUL1, CACFD1, TPPP, COX18, FANCB, APOB, CCDC50, ZNF217, RDH16, CUBN,
EPC2, RAB43, NOP16, PCMTD2, NHERF1, CYP26A1, TSPO, SLC6A12, SLC47A1, PDE4A, SCN1B, UBQLN1, MOGAT1, NUDT4, ARHGEF3, COX6B1, MAG, C2, CYP39A1, RAB30, CCNG1, STAT3, CXCL2, HSF1, GHR,
SLC7A11, MXD1, S1PR1, ACSL1, RXRA, SYN2, FZD5, PPP1R3B, NDUFA7, CHGA, MBD1, HJURP, ARRDC3, GLUD1, MYBL2, CFLAR, MOG, SYNM, PLSCR2, LDLRAD4, CAB39L, PEX16, SRPX2, HEMK1, SEMA3E,
CCNE1, ATP7A, ACACB, DDAH1, ACOT2, GUCY1A1, LIFR, TSHB, ENPP2, SSR3, GNA12, SLC38A4, SLC16A7, P4HA2, SLC67A1, NSF, BIRC5, GSN, ELOVL6, ENO3, PF4, IKBKG, MMP10, GHRL, COX4I1,
ALDOB, PHLDA2, NFIB, PROSER3, MLX, B9D1, TXNDC16, GTPBP1, ATP8B2, NDUFA9, TTC14, RIOX2, FOXO1, CGN, RDH11, GABRA4, PKP2, FGL1, PRR16, EGF, SAA2, ETFDH, JPT1, EDN1, SLCO2B1,
AFP, FABP7, CEACAM1, SRC, PDP1, TSKU, UPP1, ECT2, DECR1, NAT1, KCNK1, DMAC2L, DPYSL3, TJP2, GULOP, HES6, OCLN, NR1H3, HRH1, RICTOR, ARHGAP45, ANGPTL6, PLS1, SDAD1, ABCA3,
OSBPL8, EIF2B3, EZH2, ACAT1, MYH6, INMT, BBOX1, RGCC, GAB1, SVIL, TRPV6, MEOX2, ALDH9A1, HSP90B1, VDR, AQP4, DNAJC3, SLC1A5, MKI67, ADAM1A, AANAT, TTLL10, NR2E1, ROM1, ZFAND5,
CEP20, NDRG1, RTCB, AMY2B, SOCS3, ABCC12, ARL6IP6, LPIN3, APOA5, CCPG1, CCS, CYP21A2, RORA, SDC1, HELLS, CKM, GSS, TTC23, GALNS, LIN7B, PTBP2, MYL4, PBX3, SLCO4C1, SLC16A11,
NDUFC2, L3MBTL3, MMP1, RND3, MGST3, MCM7, GSDME, SERPINB9, SDS, RASGRP1, SLC10A2, GYS2, CA12, PSMC6, DTL, MSX1, SYK, SOAT1, ATP5F1A, CYP4A11, ASPM, GATA6, TRHR, DNAJB1, TSC22D1,
ADCY8, MLYCD, CXCR4, CHN1, RNF138, TLK2, CYP2U1, DCUN1D4, PRPF38B, NDUFV3, CENPW, NEB, COL6A2, ACSS2, DSP, DSC2, GNA13, RPA2, LRG1, ARPC1B, ENO1, PON1, F2R, HMGB1, FGFR1,
ACOT1, BAD, IL12A, EXO5, CYB5D1, NUFIP2, GATAD2B, NFU1, VIPAS39, TMEM231, DPY19L3, TK1, SLC16A1, DBI, HEXB, MVD, ACP5, FKBP4, GBP2, PRKAR2B, SYNE1, FZD7, EIF3B, MAP4K4, MAP3K7,
CRIP1, CRIP2, PTMS, CLDN5, CDK7, AQP3, PLCD4, HCLS1, HLA-E, GNB3, PLXNA3, CPSF6, OAZ2, LCN2, GAB2, EBI3, TTLL7, ASB13, PHF14, PBK, CCNF, CD74, CTSL, SP1, CDCA7,
PLA1A, QSOX1, PBX1, EIF1, PSMC3, CDA, LAPTM5, ACSL6, HAO2, VWF, RRM1, ABCB4, NFKB2, TCF4, SLC22A6, NCOR1, IFIT1, PROC, NAT2, FOXO3, CHRNB2, ABCB9, MRPL18, AP2B1, LARGE1,
MTFR1, GPR19, CUX2, ARPC4, HJV, F9, DNAJC1, HEXIM1, PEX3, UIMC1, LAMTOR2, HSPB8, TUBB3, SORBS1, AGXT, NID1, CAV2, PIK3R3, FLCN, HRK, CAD, TREX1, DAP, BCL10, SUCLG1,
DHFR, CAV1, OTUB1, SNRNP48, METTL16, SLC26A6, SLC18B1, SIGIRR, CPED1, RTTN, STIP1, HRAS, PSMB10, GLDC, CHAF1A, PCDH7, KCNJ8, GADD45G, KLF6, KCNA1, ASS1, TIPARP, GPX1, RTN1, PSMD13,
AGPAT4, NSFL1C, PJA2, RYBP, ARAP2, QPRT, ISOC1, PI4K2B, JADE1, PRNP, LXN, SPON1, PRODH, ASPA, CHORDC1, PDPK1, RAN, FADS1, PCK2, CREBBP, HK2, ADAMTS1, FYN, MMP7, SULT2A1,
GABRA5, PPARD, DNAJC5, SELP, GAS2L3, COX5A, PSMD12, DCXR, BCL2L13, ISYNA1, ENTPD5, PFKL, DAPK2, ATOSA, EIF4E2, BMP2K, PPFIBP2, REEP3, TMEM45A, RNF145, LOXL1, DIO3, HEATR1, VTN, GBE1,
NDUFS2, AMPH, DEPTOR, HEBP1, PTN, SIVA1, BLM, RAD17, GPR83, GEMIN8, KCNK15, PPP4R2, RPP21, PMEL, ATG14, KIRREL3, MDP1, FOSL1, SLC50A1, GLYCTK, CAPSL, IKZF5, UGDH, MME, PIK3R1,
ADORA3, PSMD1, AXIN2, TPO, PVALB, GABRA2, AKR1C4, PCSK5, LOXL2, CRYZ, CD55, ACAA2, GJB2, PLCG1, DNMT3B, EFNA3, ART3, SLC38A3, PRMT2, CYP2C18, LIMK2, DGKA, RHPN2, PLSCR4, SEPTIN4,
SOCS5, KCND3, GTF2IRD1, STX1A, SLC36A4, ATP7B, IL11, GPNMB, CDC25A, MYLIP, SLC34A2, GABBR2, CYB5B, FGF1, BNIP3, HSD17B10, SLC37A4, RPS6KA1, GIMAP5, SORT1, SLC32A1, PRMT1, SMC2, RNF183, PSMD14,
ACSF3, TTLL11, GGPS1, CLK4, KMO, DLG5, SURF4, CTPS2, PFDN2, SGO2, EIF4G3, TNFSF11, OGG1, CUL4A, DNAJC8, CYP4V2, FH, MYL10, IRS2, CHRNA4, IL13, CALM1, GLO1, FKBP11, SESN2,
MYLK, POLD1, ATP6V0C, RASGRF1, SMC3, MTCH2, IFI35, TMTC2, THNSL2, ABHD1, CAPZB, CLN8, TENM3, PBX2, GABPA, ARRDC4, LZTFL1, CNN2, PKP4, FOXA3, CD200, SEMA6A, DNAJC9, GRHPR, MPDZ,
SATB1, USP3, ITGB1, HP, FGFR3, TNFRSF11B, GSTA4, MTUS1, APOC1, GRB10, TST, TCF19, P4HA1, ELF3, USP2, BUB1, MARCKS, PMP22, TAAR1, STMN4, ZBED3, ESF1, TMEM184B, DDX54, MCMBP,
DTX3, TCAIM, CAMK2D, SHCBP1, SNAP25, TOB1, COQ8A, EEF2K, PDK1, ATP5F1C, GTF2H5, AGPAT2, CD38, GRM2, PIPOX, CRIM1, PLXNB2, EIF2B4, DTX4, SEMA3B, SEPTIN11, PARVA, PDK3, UBTF, SPRED1,
GMDS, ARNT, CYBA, MT1A, DPP4, PCSK9, GABBR1, FAT1, HSD17B3, GUCY1B1, GNB1, LMCD1, LUM, FBLN1, ISG20, TMEM97, TFF3, JAK2, LPCAT3, ADCY9, EPHA4, PTPN21, TMED5, TMED9, POLR3K,
MYBBP1A, ARHGAP26, MAP3K4, SERPINF2, BACH2, WFS1, CD163, TENT5C, DMGDH, ZMYND8, EEF2KMT, PKIA, CALML4, ABHD3, HAO1, TMEM161B, FYB2, SHH, KDR, ACACA, ITGB5, CLIC4, COL5A2, TFDP1, POLA1,
ELOVL5, DNAJA1, BUB1B, NCAN, MTHFSD, CCL4, ALG8, HELZ, TMEM108, DTNBP1, SS18L2, U2SURP, WWC3, ARHGEF19, THUMPD1, UROC1, TLR2, PIBF1, SPATA2L, GRAMD1C, MTOR, SRD5A1, DHRS4, MAL, NUCB2,
CSNK1E, NDUFS8, ABTB2, AMIGO2, KCNK5, JMJD1C, HMGN1, KCNB1, EHD1, SCG5, FNTB, ARHGAP5, ABHD14B, ELOVL1, HPRT1, LPAR1, CYP26B1, CAMK2B, CIDEA, MTTP, FMO5, EFNB2, UBE2T, CHRM3, SERPINA1,
XRCC4, PKIB, PLPP2, IRS1, LNPEP, CDC42EP3, ACSM3, NUP88, CD81, ANK1, MPZ, TFR2, TGOLN2, DEFB1, RHOBTB3, APOBEC3B, MYO5B, SLC39A8, BACE1, TUBB2A, ART5, ARHGEF9, SNX27, DYNLRB1, SEMA4B,
BLTP3B, ABCB7, SNAPC5, CCDC25, TXNIP, FCF1, NUFIP1, MORC4, FAM120B, GLB1L, LYPD6, FAM81A, KATNB1, PRPF39, NDRG3, OPRK1, TEK, GAMT, HSD17B7, SLC8A1, DUSP10, TRIM63, AADAC, ENTPD1, ARL4C,
CENPN, MYO1E, AMD1, H2BC5, ACVR1C, CXXC5, TENT5A, ADAMTS9, OSBPL1A, ACOT4, GAS2, COX8A, RAD18, SELENOM, MGST1, GSTA5, EHHADH, ITGA2, NOL3, APOA2, CD47, FMO3, CCNI2, SLX1A, ODAM,
PLXND1, CDK2, PRKAR2A, CYP2J2, SLC25A30, NCOA7, DIS3, MFSD11, RGS10, BDH2, MOGS, ZNHIT6, CTNND1, TESK1, NOL12, MMP11, TSHZ1, LGR4, GTPBP2, MCOLN3, PSD3, FAM107A, C1QC, SKA2, PHF20,
CREG2, KLHL27, SMYD5, PEX11B, PLEKHM1, PGAP1, GPR137C, TRIM35, SLC26A5, RMC1, CRLF3, RPH3AL, STAC3, NCOA1, EDNRB, ALAS2, MGST2, NCAM1, GMNN, SERPINE2, CXCL14, IFNGR1, SLC2A1, G0S2, IL2RA,
COL6A1, HSPA1L, APOD, OSGIN1, MUC1, CRAT, SLPI, GSTK1, CSF2, MKNK1, GNAO1, INA, PAX8, DDR2, BRIP1, EAF2, YBX3, SLC4A7, PNN, TRAF5, GPLD1, LHFPL6, SMOC2, TARS1, CRYM,
C6, CDC6, PSMB5, CDCA8, CEBPG, PLOD2, BCAT1, SOCS1, HAND2, TUT4, NSD3, COIL, CLTA, SUPT3H, TUBGCP3, GPC2, F13B, SLC75A1, ZC2HC1A, SENP7, IMP3, PLCXD1, PYROXD2, RELL1, ATP1A3,
SELE, HNRNPAB, NTSR1, PSMA7, DBT, CENPU, MPEG1, NUP58, ARAF, MAP3K14, PGAM1, ABAT, ABCG8, AREG, FGA, PRDX6, MCM2, TOP2A, DGAT1, GPD1, CYB5R3, ITGA1, KCTD12, APOC2, OAS1,
HOPX, WDHD1, PTPN3, AGPAT3, DNAJA4, HMGCL, MERTK, IFITM2, MAP1LC3A, PROX1, PHIP, SYPL1
